Organism: Gallus gallus
Source: Gene Ontology annotations
Aspect: biological process
Evidence codes: IEA electronic annotation

Genes annotated directly (1):
- NR3C1 (nuclear receptor subfamily 3 group C member 1): involved in, IEA

Further genes annotated to more specific terms (2):
- NEDD4 (NEDD4 E3 ubiquitin protein ligase)
- YWHAH (tyrosine 3-monooxygenase/tryptophan 5-monooxygenase activation protein eta)

GO term: nuclear receptor-mediated corticosteroid signaling pathway
A nuclear receptor-mediated signaling pathway initiated by a corticosteroid binding to an intracellular receptor of the nuclear receptor protein family, and ending with regulation of a downstream cellular process, e.g. transcription.
Identifier: GO:0031958
Synonyms: intracellular corticosteroid receptor signaling pathway
Parent terms: is a nuclear receptor-mediated steroid hormone signaling pathway
Child terms with annotated genes: nuclear receptor-mediated glucocorticoid signaling pathway (3)
